Organism: Mus musculus
Source: Alliance of Genome Resources disease annotations
Evidence codes: IEA electronic annotation; TAS traceable author statement

Associated genes (24):
- b2b370Clo: implicated, TAS (b2b370Clo)
- Baz1b (bromodomain adjacent to zinc finger domain, 1B): implicated, TAS (Baz1b<tm1Ska>) PMID:19470456; TAS (Baz1b<MommeD10>) PMID:19099580 | implicated via orthology, IEA based on baz1b (Dre)
- Bud23 (BUD23, rRNA methyltransferase and ribosome maturation factor): implicated via orthology, IEA based on BUD23 (Hsa)
- Clip2 (CAP-GLY domain containing linker protein 2): implicated, TAS (Clip2<tm1.1Gal>) PMID:12195424
- Dlg4 (discs large MAGUK scaffold protein 4): implicated, TAS (Dlg4<tm2.1Grnt>) PMID:20952458
- Dnajc30 (DnaJ heat shock protein family (Hsp40) member C30): implicated via orthology, IEA based on DNAJC30 (Hsa)
- Eif4h (eukaryotic translation initiation factor 4H): implicated, TAS (Eif4h<Gt(Ex279)Byg>) PMID:22234171 | implicated via orthology, IEA based on EIF4H (Hsa)
- Eln (elastin): marker via orthology, IEA based on ELN (Hsa)
- Fkbp6 (FK506 binding protein 6): implicated via orthology, IEA based on FKBP6 (Hsa)
- Fzd3 (frizzled class receptor 3): implicated via orthology, IEA based on FZD3 (Hsa)
- Fzd9 (frizzled class receptor 9): implicated, TAS (Fzd9<tm1Sjp>) PMID:15930120; TAS (Fzd9<tm1Uta>) PMID:21402791 | implicated via orthology, IEA based on fzd9b (Dre)
- Gtf2i (general transcription factor II I): implicated, TAS (Gtf2i<Gt(XE029)Byg>) PMID:19109438; TAS (Gtf2i<tm1Vcam>) PMID:20403157
- Gtf2ird1 (general transcription factor II I repeat domain-containing 1): implicated, TAS (Gtf2ird1<Gt(XE465)Byg>) PMID:19109438; TAS (Gtf2ird1<tm1Hrd>) PMID:22198572
- Lat2 (linker for activation of T cells family, member 2): implicated via orthology, IEA based on LAT2 (Hsa)
- Limk1 (LIM domain kinase 1): implicated via orthology, IEA based on LIMK1 (Dme) | implicated, TAS (Limk1<tm1Zpj>) PMID:12123613
- Limk2 (LIM domain kinase 2): implicated via orthology, IEA based on LIMK1 (Dme)
- Lox (lysyl oxidase): implicated, TAS (Lox<b2b370.2Clo>)
- Ncf1 (neutrophil cytosolic factor 1): implicated via orthology, IEA based on NCF1 (Hsa)
- Nop2 (NOP2 nucleolar protein): implicated via orthology, IEA based on nsun-1 (Cel)
- Nsun5 (NOL1/NOP2/Sun domain family, member 5): implicated via orthology, IEA based on nsun-5 (Cel)
- Rcc1l (reculator of chromosome condensation 1 like): implicated via orthology, IEA based on RCC1L (Hsa)
- Rfc2 (replication factor C (activator 1) 2): implicated via orthology, IEA based on rfc2 (Dre)
- Rfc5 (replication factor C (activator 1) 5): implicated via orthology, IEA based on rfc5 (Dre)
- Src (src proto-oncogene, non-receptor tyrosine kinase): implicated, TAS (Src<inl>) PMID:26464974

Shown not to apply (1):
- Fzd9 : not implicated, TAS (Fzd9<tm1Uta>) PMID:15572594

Disease: Williams-Beuren syndrome
A syndrome that is characterized by mild to moderate intellectual disability, a broad forehead, a short nose with a broad tip, full cheeks, and a wide mouth with full lips and difficulty with visual-spatial tasks and has material basis in hemizygous deletion of 1.5 to 1.8 Mb on chromosome 7q11.23.
Identifier: DOID:1928
Synonyms: Beuren syndrome; chromosome 7q11.23 deletion syndrome; chromosome 7q11.23 deletion syndrome, 1.5- to 1.8-MB; Fanconi Schlesinger syndrome; hypercalcemia-supravalvar aortic stenoses; hypercalcemia supravalvar aortic stenosis
Parent terms: is a autosomal dominant disease; is a chromosomal deletion syndrome; is a intellectual disability; is a supravalvular aortic stenosis
